MP:0008451 retinal rod cell degeneration
Mus musculus, Enrichr library MGI Mammalian Phenotype 2017

Set type: genes associated with a phenotype

Genes (19):
- Cacna1f (calcium channel, voltage-dependent, alpha 1F subunit)
- Ccdc66 (coiled-coil domain containing 66)
- Ctnna1 (catenin alpha 1)
- Rho (rhodopsin)
- Elovl4 (ELOVL fatty acid elongase 4)
- Gja10 (gap junction protein, alpha 10)
- Gngt1 (guanine nucleotide binding protein (G protein), gamma transducing activity polypeptide 1)
- Lpcat1 (lysophosphatidylcholine acyltransferase 1)
- Lrat (lecithin-retinol acyltransferase (phosphatidylcholine-retinol-O-acyltransferase))
- Lztfl1 (leucine zipper transcription factor-like 1)
- Mertk (MER proto-oncogene tyrosine kinase)
- Myo7a (myosin VIIA)
- Pde6b (phosphodiesterase 6B, cGMP, rod receptor, beta polypeptide)
- Rom1 (rod outer segment membrane protein 1)
- Rp1 (retinitis pigmentosa 1 (human))
- Rp1l1 (retinitis pigmentosa 1 homolog like 1)
- Rpe65 (retinal pigment epithelium 65)
- Slc24a1 (solute carrier family 24 (sodium/potassium/calcium exchanger), member 1)
- Spata7 (spermatogenesis associated 7)
